congenital generalized lipodystrophy type 4
Danio rerio, Alliance of Genome Resources disease annotations

A congenital generalized lipodystrophy that has material basis in an autosomal recessive mutation of CAVIN1 on chromosome 17q21.2.

Identifier: DOID:0111138
Synonyms: Berardinelli-Seip congenital lipodystrophy type 4, with muscular dystrophy; BSCL4; CGL4; GCL4; generalised congenital lipodystrophy type 4; generalised congenital lipodystrophy with myopathy
Parent terms: is a congenital generalized lipodystrophy
Evidence codes: IEA electronic annotation

Associated genes (2):
- cavin1a (caveolae associated protein 1a): implicated via orthology, IEA based on CAVIN1 (Hsa), Cavin1 (Mmu)
- cavin1b (caveolae associated protein 1b): implicated via orthology, IEA based on CAVIN1 (Hsa), Cavin1 (Mmu)
